Organism: Homo sapiens
Source: ChEA3 tissue library, brain
Content: genes co-expressed with the factor in samples of this tissue

Co-expressed genes (300):
FOXL2, MRNIP, CDK4, CTD-2309H9.4, PRELID3BP10, RRAD, FAM162B, H1-9P, RPL39P33, TMPRSS15, DRICH1, GGT8P, S100A6, AC073621.2, FOSL1, RPS12P24, RP11-413E1.2, PNLIPRP3, AC017080.1, C1orf94, TCIRG1, IL31RA, NT5E, HOXD11, SQSTM1,
KRTAP16-1, FTH1, FOXL1, RP11-481H12.1, TRGV7, RAC2, MMP2, STEAP3, LAIR2, RP11-1042B17.1, FXYD5, GLUD1P4, TNFRSF12A, RPL39P18, RPL39P38, ITGB3, CCNYL3, PLP2, IGFBP6, HMOX1, KRTAP19-5, AC004231.7, HHEX, PADI3, RP11-416H1.1,
SERPINA6, CA9, OR5AK4P, ADGRF4, TFPI2, CAVIN3, CD68, GPAT3, TRBV7-3, IL36B, ANXA1, CGB8, SBSN, SSMEM1, S100A10, RP11-299H22.4, ITGA3, CTB-60B18.15, MT2A, AKR1C7P, IRAK1, DDX43P3, RP11-299H22.3, AQP9, LGALS1,
DPP4, NIBAN2, RP11-153F5.3, CSF3, HOXD13, CD63, PHLDA2, ALDH1A3, EHBP1L1, ASPH, RP11-715I4.1, HGF, S100A16, GEM, OR10Y1P, TMEM158, CAPN2, CHST13, RP11-402P6.3, RP11-402P6.4, SH2B3, LRRC15, ZP1, KRT34, LONRF3,
PKM, ITGA5, EREG, NRBF2P4, MYOF, MYOZ2, SQOR, AKR1B1, SRPX, TMEM273, ADGRE5, RP11-64D22.5, SIGLEC18P, MVP, HLA-DRB5, IGKV1OR9-2, LRCOL1, CD163L1, MAGEA1, TMBIM1, TAGLN2, AC005077.14, CTB-60B18.22, RP11-216P16.6, PERM1,
VIM, AC007325.1, SH3BGRL3, GFPT2, SLC4A2, MAGEA5P, SCML2P1, BLK, TSPO, TGFB1, PIEZO1, CTSA, LOXL2, CAV1, CARM1, NUTM2E, CAVIN1, COL6A3, IGKV1OR-2, KRT79, LOXL1, KRT82, CRYBG1, KCNN4, TFE3,
FOLR3, RIN1, TGFBI, ITPR3, KRTAP1-5, RP11-573D15.1, NIBAN1, HCG4P7, EMP1, HEXB, AHNAK2, GKN1, NQO1, TBX2, DDX39BP2, STC1, TMCO4, IL36RN, RASAL3, BDKRB1, SHOX2, SMTN, P4HA2, IL1B, RPTN,
LRRC59, HOXD12, CD109, CTSL, S100A11, IL24, CSPG4, CDKN2A, TXNRD1, OSGIN1, TIMP1, ECE1, ARHGDIA, MT1P1, P4HB, TLN1, RP11-613F22.6, SUCLA2P2, CLEC11A, RPS24P18, RP11-434D2.10, CTSD, CSRNP1, SEC61A1, EHD2,
TRIML1, FDCSP, TFF1, ELF4, SDR42E1P3, GADD45A, PFN1, CD8B2, SEMA7A, RP1-4G17.5, SERPINB2, RFX8, AC010091.1, ACTN4, PXN, ARTN, FLNC, ATF3, RNH1, ADAMTS1, RP11-328J14.2, GRN, SURF4, DDR2, SH3KBP1,
FAM187B2P, B2M, RHOC, LLNLR-271C9.1, RGS18, CCRL2, GSC, CHPF2, IL13RA2, MBOAT7, SERPINB7, PLOD2, TGFBR2, BATF3, HOXD10, RPL39P, LINC03040, EMP3, TUBB4B, MYO1C, SMIM3, SBNO2, CCDC86, SPOCD1, TRGV5,
AC013461.1, IER3, RPS27A, RP11-756P10.1, RP11-211A18.1, IGKJ1, CCDC85B, DRAP1, IL6, EIF4G1, IL1RN, MYDGF, IRX4, GAPDH, BDKRB2, ADRM1, COPZ2, MMP3, SLC6A6, ARPC1B, PLEKHG4, S100A3, ARSI, SSC5D, MAGEC2,
FBXL15, COL7A1, TNFAIP6, TSSK6, NACC1, SPSB1, CTNNAL1, CDC42EP1, MGAT4B, G6PD, SPR, RP11-345J4.6, AC090094.1, TUBG1P, CTD-3141N22.1, RP11-496I2.5, APCDD1L, CHMP4B, AC145212.2, LGALS3, LAMP1, ATP23, AC079807.1, RPL12P47, IL17RC

Transcription factor: NR0B1 (nuclear receptor subfamily 0 group B member 1)
